Gene list: Lung v1-L1-Smooth Muscle
Species: Homo sapiens
Database: Enrichr library Azimuth 2023
Set type: marker genes of a cell type
Resource: https://azimuth.hubmapconsortium.org/

Genes (9):
DSTN, MYH11, DES, ACTA2, CNN1, CALD1, MYL9, CSRP1, PLN
